# ADGRF1 IDG GPCR ARCHS4 coexpression

Organism: Homo sapiens
Source: Enrichr library ARCHS4 IDG Coexp
Set type: genes whose expression correlates most with the named gene across public RNA-seq samples
Resource: http://amp.pharm.mssm.edu/archs4

Genes (299):
ABCA13, ABCA9, AC069513.1, ACBD7, ACOT11, ADAM32, ADAMTSL3, ADH7, AK7, AKR1B15, AL023806.1, ALDH3A1, ALDH3B1, AP4S1, AQP3, AQP5, ASB3, ASPA, ASTN2, ATP10B, ATP2C2, ATXN3, B4GALNT2, BAIAP2L1, BPIFA1,
BPIFB1, C11orf16, C1orf87, C2CD3, C2orf81, C2orf92, C4orf36, C6orf132, CA5A, CAPS, CAPS2, CAPSL, CATIP, CC2D2A, CCDC122, CCDC125, CCDC144A, CCDC169, CCDC17, CCDC170, CCDC180, CCDC190, CCDC30, CCDC60, CCDC78,
CD164L2, CDHR3, CDHR4, CDKL5, CDS1, CFAP100, CFAP126, CFAP141, CFAP157, CFAP221, CFAP263, CFAP43, CFAP44, CFAP45, CFAP57, CFAP65, CFAP69, CFAP70, CFAP73, CFAP74, CFAP90, CFAP97D1, CHST12, CHST6, CHST9,
CIBAR2, CIMIP1, CLN5, CLXN, CMSS1, CNKSR3, CR392000.1, CROCC2, CTD-2554C21.2, CXCL17, CYB5R5, CYP2B7P, CYP2F1, CYP46A1, CYP4B1, CYP4F11, CYSLTR1, DDI2, DELEC1, DHRS9, DLEC1, DLGAP2, DNAAF1, DNAH12, DNAH2,
DNAH3, DNAH7, DNAH9, DNAI1, DNAI2, DRC1, DRC3, DRC7, DUOX1, ECT2L, EFCAB12, EFCAB6, EFHB, EFHC1, EHF, ELF3, EPPIN, ERICH3, ERN2, ERVW-1, FAM216B, FAM221A, FAM228B, FAM241A, FAM47E,
FBXO15, FHAD1, FOXJ1, FRK, FSIP2, FUT2, GADL1, GALR1, GAS2L2, GATAD1, GEMIN6, GLIPR1L2, GOLGA2P5, GRAMD2A, GSTO2, GTF2IRD2, HCAR1, HELB, HLA-L, HNRNPA1P54, HTN1, HTRA4, HYKK, IGFL4, INO80C,
INTU, IQANK1, JCHAIN, KCNK6, KCNV1, KIAA2012, KIF6, KIR3DX1, KPNA5, KYNU, LCN2, LDLRAD1, LGSN, LHFPL5, LINC02898, LIPH, LOC102723475, LRRC10B, LRRC23, LRRC46, LRRC71, LRRC74B, LRTOMT, MAB21L4, MAP3K19,
MCF2L2, MET, MIPOL1, MORN3, MPV17L, MPZL2, MS4A8, MSMB, MTRFR, MUC4, MYLK3, NEK5, NOPCHAP1, NPFFR1, NPHP3, NWD1, NXNL2, ODAD1, ODF2L, OLA1P3, OPHN1, ORC4, PCDHA4, PDE4C, PEX26,
PKD1L2, PLEKHG7, PLEKHS1, PLPP2, PRDM7, PROM2, PRSS22, PSCA, RABL2B, RAD51B, RAET1E, RASEF, REXO1L1P, ROCK1P1, ROPN1L, RP11-169L17.3, RP11-307A17.2, RP11-383F6.1, RP11-455G16.1, RP11-467J12.4, RP11-536C10.3, RP11-551L14.4, RP11-749H20.3, RP11-74M13.4, RP5-1000K24.2,
RPAP2, RPS6KA5, RSPH1, RSPH4A, SAXO2, SCNN1A, SERPINB11, SERPINB3, SH2D3A, SHISA9, SLC14A2, SLC35A3, SLC35E3, SLC44A3-AS1, SLC44A4, SLFN12L, SLPI, SNTN, SPACA6, SPATA17, SPATA6L, SPEF1, SPEF2, SPIRE2, SRD5A1,
STK33, STMND1, STPG1, SZT2, TACSTD2, TCTN1, TEKT1, TEX9, THAP5P1, TIGD1, TLCD2, TMC4, TMEM182, TMEM190, TMEM192, TMEM212, TMEM213, TMEM231, TMPRSS4, TOGARAM2, TPH2, TPPP3, TRAPPC3L, TSLIG3C, TSPAN1,
TSPAN19, TTC34, TTC7B, TUBA4B, TVP23CP2, UBXN10, UGT2A1, UPK1B, VWA3B, WDPCP, WDR38, WFDC2, WTIP, ZBTB8B, ZC3H11D, ZMYND10, ZNF26, ZNF37BP, ZNF445, ZNF471, ZNF506, ZNF562, ZNF670-ZNF695, ZNF793
